Organism: Caenorhabditis elegans
Source: WormEnrichr library Phenotypes WormBase 2018
Set type: genes associated with a phenotype

Genes (47):
- unc-53 (Adapter protein unc-53;Calponin-homology (CH) domain-containing protein)
- cdh-3 (Cadherin-3)
- aff-1 (Cell fusion protein aff-1)
- rsef-1 (Ras and EF-hand domain-containing protein homolog)
- EGAP1.5 (Ovule protein)
- rab-1 (RAB family)
- egl-15 (Myoblast growth factor receptor egl-15;receptor protein-tyrosine kinase)
- sem-5 (Sex muscle abnormal protein 5)
- ctsa-1.1 (Serine carboxypeptidase ctsa-1.1)
- athp-1 (PHD-type domain-containing protein)
- gsp-1 (Serine/threonine-protein phosphatase PP1-alpha)
- pkc-1 (Protein kinase C;Protein kinase C-like 1B)
- F55C7.2 (uncharacterized protein)
- R08F11.1 (Glycosyl-hydrolase family 116 catalytic region domain-containing protein;Non-lysosomal glucosylceramidase)
- osm-9 (Ion transport domain-containing protein)
- M01G12.8 (pseudo)
- him-4 (EGF-like domain-containing protein;Ig-like domain-containing protein)
- dog-1 (Helicase ATP-binding domain-containing protein)
- zmp-1 (Matrix metalloproteinase-A)
- F10C2.3 (Sulfatase domain-containing protein)
- mig-10 (Abnormal cell migration protein 10)
- rho-1 (Ras-like GTP-binding protein rhoA)
- spt-5 (Transcription elongation factor SPT5)
- unc-94 (Tropomodulin)
- rab-7 (Ras-related protein Rab-7a)
- rab-5 (small monomeric GTPase)
- lin-32 (Protein lin-32)
- fzy-1 (WD repeat-containing protein fzy-1)
- mab-5 (Homeobox protein mab-5)
- nex-1 (Annexin)
- rab-11.1 (Ras-related protein rab-11.1)
- rab-6.1 (Ras-related protein rab-6.1)
- lin-3 (EGF-like domain-containing protein;Protein lin-3)
- unc-108 (Ras-related protein Rab-2)
- unc-64 (Syntaxin-1A homolog)
- rab-6.2 (Ras-related protein rab-6.2)
- unc-13 (Phorbol ester/diacylglycerol-binding protein unc-13;Protein kinase C)
- rab-8 (Ras-related protein Rab-8A)
- F41C3.2 (MFS domain-containing protein)
- W03C9.5 (PTK2)
- unc-73 (CRAL-TRIO domain-containing protein;DH domain-containing protein;Rho guanine nucleotide exchange factor 26;Triple functional domain protein)
- ser-2 (G-protein coupled receptors family 1 profile domain-containing protein;Tyramine receptor Ser-2)
- rab-10 (Ras-related protein Rab-10)
- egl-43 (Zinc finger protein egl-43)
- unc-71 (Disintegrin and metalloproteinase domain-containing protein unc-71)
- fos-1 (Transcription factor fos-1)
- nck-1 (NCK (Non-Catalytic region of tyrosine Kinase) adaptor protein family)

Set: cell development variant WBPhenotype:0000529
